Organism: Caenorhabditis elegans
Source: Gene Ontology annotations
Aspect: molecular function
Evidence codes: EXP inferred from experiment; IEA electronic annotation; ISS sequence or structural similarity

Genes annotated directly (3):
- ttll-5 (Tubulin polyglutamylase ttll-5): enables, ISS; IEA
- ttll-4 (Tubulin polyglutamylase ttll-4): enables, EXP PMID:32747782; IEA
- ttll-11 (Tubulin polyglutamylase ttll-11): enables, EXP PMID:29129530; IEA

GO term: protein-glutamic acid ligase activity, initiating
Catalytic reaction: ATP + L-glutamate + L-glutamyl-[protein] = ADP + H+ + L-gamma-glutamyl-L-glutamyl-[protein] + phosphate.
Identifier: GO:0106437
Parent terms: is a protein-glutamic acid ligase activity
